Compound: PD091849
Species: Homo sapiens
Database: Probes & Drugs

Targets (4):
- HRH1 (histamine receptor H1): biochemical pActivity 8.0
- SLC6A2 (solute carrier family 6 member 2): biochemical pActivity 7.22
- SLC6A3 (solute carrier family 6 member 3): biochemical pActivity 5.51
- SLC6A4 (solute carrier family 6 member 4): biochemical pActivity 6.9
